# Middle East respiratory syndrome

Organism: Homo sapiens
Source: Rat Genome Database disease ontology annotations
Evidence codes: IMP mutant phenotype; ISO sequence orthology; ISS sequence or structural similarity

A Coronavirus infectious disease that is characterized by severe respiratory illness, including fever, cough, and shortness of breath and that has material basis in Middle East respiratory syndrome-related coronavirus (MERS-CoV, Betacoronavirus cameli).

Genes annotated directly (19):
- IFNA8 (interferon alpha 8): disease progression, ISO PMID:30626685
- CD14 (CD14 molecule): ISO PMID:31838832
- IL23A (interleukin 23 subunit alpha): ISO PMID:32364527
- IFNB1 (interferon beta 1): disease progression, ISO PMID:30626685
- IL6 (interleukin 6): ISO PMID:30626685; ISO PMID:30634407
- IL1B (interleukin 1 beta): ISO PMID:30626685 | onset, ISO PMID:32364527 | treatment, ISO PMID:30634407
- CCL3 (C-C motif chemokine ligand 3): ISO PMID:30626685
- TNF (tumor necrosis factor): ISO PMID:30634407
- DPP4 (dipeptidyl peptidase 4): IMP PMID:30626685; ISS from MouseDO | severity, IMP PMID:31838832 | treatment, IMP PMID:30256968
- IL10 (interleukin 10): ISO PMID:32364527
- IL1A (interleukin 1 alpha): onset, ISO PMID:32364527
- CXCL10 (C-X-C motif chemokine ligand 10): ISO PMID:30626685
- CXCL9 (C-X-C motif chemokine ligand 9): ISO PMID:30626685
- CCL2 (C-C motif chemokine ligand 2): ISO PMID:30626685
- CD40LG (CD40 ligand): treatment, ISO PMID:30911758
- IFNG (interferon gamma): treatment, ISO PMID:30634407
- C5AR1 (complement C5a receptor 1): treatment, ISO PMID:30634407
- ARG1 (arginase 1): ISO PMID:31838832
- IL7 (interleukin 7): onset, ISO PMID:32364527

Identifier: DOID:0080642
Synonyms: MERS; MERS (Middle East respiratory syndrome)
Parent terms: is a Coronavirus infectious disease
